# Mitf (melanogenesis associated transcription factor) (part 2 of 2)

Organism: Mus musculus
Source: TFLink, small- and large-scale evidence

Targets, continued:
Prr14l, Atp6v1c1, Armc6, Gadd45g, Lsm14a, Btbd19, Eif4h, Herpud2, Cmc1, Asns, Cnot1, Ift25, Banf1, Rnft2, Phpt1, Mettl15, Cbarp, Snx29, Entpd5, Rasal3, Saal1, Foxk1, Zzz3, Slc35f6, Map1lc3b,
Smad2, Zfp800, Fbxw4, Ppil3, Kcnab2, Slc7a5, Timm21, Tiparp, Phlpp1, Thoc1, Efcab7, Ccdc57, Atp6v0c, Taco1, Cyth4, Faap20, Ing3, Pabpc4, Tlcd2, Mlph, Tln1, Vps18, Tpk1, Sult2b1, Ube2e3,
Rmdn1, Fam8a1, Gemin2, Cnpy3, Ddhd1, Rragc, Osbpl8, Sdad1, Chd1l, Wdr83os, Tssk6, Vps50, Cfap97, Vdac1, Cox7a2, Wdr11, Dcun1d2, Enpp4, Stk40, Gfm2, Sc5d, Pgf, Aacs, Neurl2, Gpatch2l,
Lasp1, Ndufa11, 1810024B03Rik, Arfgap3, Palb2, Mief1, Slc35f5, Gucd1, Gnb2, Abhd12, Rad17, Mars1, Sgsh, Vma22, Mphosph8, Sphk2, Ctsd, Cdkn2a, Xpnpep2, Optn, Tjp3, Cutc, Arfgap2, Slc35e1, Cox5a,
Scarb1, Ltf, Rrp8, Trappc5, Fbxo42, Baz2b, Arfrp1, Nmnat1, Fdx2, Ino80b, Uchl3, Tbc1d13, Kctd10, Nup153, Slc25a32, Zfp646, Tmem116, Tbc1d2, Septin11, Orc4, Pgghg, Akr1b1, Prpf31, Fbxo7, Gm20715,
Ndufaf1, Lactb, Hbp1, Lrsam1, Abce1, Dctn6, Smim13, Tcirg1, Pop1, Med17, Polr3g, Rnf157, Mrps33, Cep250, Map3k4, Acsl1, Taf5l, Samm50, Lztr1, Ube2g1, Tasor2, Pex16, Gpr35, Nphp4, Ggnbp1,
Pkn3, Elovl5, Endov, Wdr41, Mlec, Rnf4, Phf24, Lgals9, Pcna, Nt5m, Tnfaip3, Ints14, Cd200r4, Ap1ar, Arfip1, Pnrc1, Rdh5, Set, Plec, Erbin, Eef1akmt4, Cnot11, Cdk9, Ccz1, Snrnp48,
Nicn1, Rnf187, Rhbdd3, Invs, Npepl1, Rps3a1, Kansl3, Cdkl4, Dbil5, Ybx1, Mterf3, Yy1, Acp5, Homer1, Tada1, Timm44, Tmco1, Srsf2, Zfp27, E2f8, Chordc1, Abcc1, Uba52, Ctsc, Acyp1,
Syk, Furin, Snx20, Commd4, Arl6ip6, Sugt1, Trappc2l, Snap47, Fech, Spsb3, D930048N14Rik, Lias, Inhca, Asphd2, Adamts1, Snrpd3, Arhgap1, Dgat1, Fcsk, Ccny, Kiaa0895, Arrdc1, Edem1, Mtnd1, Dlx4,
P2rx3, Gm42688, Dynlt4, Tgs1, Snx18, Rfesd, Fam110b, Tnks2, Gm16253, Edc4, Rps11, AU040320, Ubxn1, Slc41a3, Ferry3, Larp4, Fam90a1b, Mt2, Eri3, Gnb3, Mlxip, Hagh, Adnp, Slc25a53, Recql4,
Xtbd1, Nudt16l1, Slc9a8, Rbck1, Snn, Fastkd3, Eprs1, Prpf40a, Zfyve27, Ninj2, Gch1, Dnajc27, Nup107, Btrc, Lsm3, Rnf149, Abitram, Rnf123, Ints10, Usp3, Vti1a, Hdac4, Fubp1, Mrpl14, Ccdc47,
Nudt13, Ift46, Plekhj1, Vdac2, Wdr31, Eif4a3, Flrt2, Naa15, Psme4, Insig2, Zbtb9, Hmmr, Hnrnpf, Micos10, Stam2, Foxj3, Cwf19l1, Zc3h6, Utp18, Nfam1, S100a3, Wdr5, Atp1a2, Irag1, Zscan25,
Eif4e2, Hhex, Tuba8, Tada2a, Mrpl43, Slc35a4, Npat, Tmub1, Gm20390, Dclre1a, Ogfod3, Supv3l1, Orc6, Lrp11, Rnd2, Lamtor1, Aurkb, Lrrc8d, Ivns1abp, Nup93, Tas1r1, Pak2, Zmiz2, Heatr5a, Ube2m,
Acot8, Dpagt1, Il4, Rbm39, Mis18a, Derl1, Aatk, Tor3a, Ntmt1, Fibp, Txnip, Bap1, Kbtbd7, Gls, Odad4, Bzw1, Eif3e, Poldip2, Mbd6, Helq, Naa35, Tmem19, Zc3h12b, Mindy2, Rex1bd,
Csnk1g3, Ccnt1, Naxe, Plscr3, Chchd5, Tpm3, Slc38a10, Ska3, Pgrmc2, Zdhhc17, Naa50, Ankra2, Manba, Pcca, Zbed6, Cox18, Vps29, Ppp1r3c, Senp3, Tmem11, Rin3, Fos, Zfp41, Igsf6, Dazap1,
C5ar2, H2bc14, Zfp316, Pdk2, Troap, Selenow, Aqp8, Phip, Cyba, Tnrc6c, Zfp263, Rab3il1, Thap1, Mrpl9, Por, Ap5b1, Tnfrsf13b, Ank, Stard9, Gabpb2, Eps15, Tcn2, Pih1d2, Pxk, Ccdc107,
Pih1d1, Ino80c, Hars1, Tex2, Fam222a, Fbxl2, Mettl2, Aasdhppt, Stt3a, Ccdc88a, Vps13d, Tespa1, Cebpz, Gigyf2, Camta1, Fn3k, Psph, Cct4, Trmu, Oit3, Gpatch3, Svil, Exosc7, H2az1, Mitd1,
Ranbp9, Coa8, Gba1, Wdr24, Kdm3a, Cdc14a, Maskbp3, Rab10, Arnt, Nmd3, Septin2, Mtx3, Chmp7, Nsrp1, Tmed2, Nr2f6, Irf4, Rmdn3, Mien1, Sub1, Tatdn2, Mtnd6, Tpm1, Gtf3a, Rbm43,
Mef2d, Cox19, Ctss, Mysm1, Fastkd2, Caprin2, Polr2b, Ube3b, Ap3d1, Fmr1, Itga2b, Mfsd6, Exoc7, Atp8b5, Arhgap15, Ankrd40, Vamp4, Prkacb, Etv6, Celsr3, Hps6, Rwdd1, Srrm1, Atm, Sirt1,
Kri1, Mttp, Zfp518a, Foxn3, Zscan29, Dux, Myl12b, Hepacam2, Sh3glb1, Tpsb2, Gkap1, Dact3, Cyth3, Sanbr, Cdt1, Rab23, Tvp23b, Gbe1, Klhl21, Eaf2, Birc6, Dhx30, Prmt7, Vma12, Flcn,
Gorasp2, Xab2, Rpl18, Cfap298, Ppm1h, Vps41, Oacyl, Brix1, Spart, Ctnnb1, Mettl3, Ilf3, Scamp5, Snx3, Orm3, Jdp2, Cfap53, Tsen54, Dnajb1, Sh2b3, Ap3s2, Zbtb40, Triap1, Tmem129, Natd1,
Eif2s2, Zfp1, Tsc22d2, Cox15, Cbfa2t3, Tmem97, Scp2, Pcyt1a, Armc9, Tssc4, Icam1, Aagab, Gns, Selenof, Tmem120b, Cd81, Ccna2, Lair1, Fam98b, Rpl29, Wdr4, Sertad2, Atp5f1c, Ahcyl2, Hccs,
Zbtb1, Zc3hav1, Man2b2, Plcb1, Mapkapk5, Nagk, Aebp2, Stim2, Rmnd5b, Senp5, Kbtbd4, Zgpat, Slc31a2, Tbc1d7, Rab29, Chd2, Rbm38, C1qa, Fgl2, Nfe2l2, Slc18a2, Malt1, Tmem43, Ggt7, Tmem70,
Ttc32, Mbtps1, Dkk3, Znhit3, Prxl2a, Hexa, Stoml1, Moap1, Sar1b, Jmjd4, Cd82, Arhgef1, Myo1f, Acox1, Ebag9, Nomo1, Rps19bp1, Cept1, Bach1, Klf15, Psmd2, Nfat5, Txndc16, Efcab9, Gm10720,
Arfgap1, Idh3a, Mroh1, Ubfd1, Taf5, Stt3b, Metap1, Katnbl1, Ccdc74a, Arl2bp, Chst15, Sgms1, Acsl4, Rpl36a, Mbd2, Mrps7, Mrpl32, Nif3l1, Socs4, Mfsd12, Tlcd3a, Zpr1, Glud1, Aldh3a2, Capns1,
Tedc2, Tppp3, Ercc2, Atp1b3, Acp2, Trp53, Rsrp1, Ndrg3, Prtn3, Lat, Rasal2, Gid4, Ywhae, Stk11ip, Milr1, Pes1, Ptpn2, Esrra, AI854703, Ank1, Gatb, Vps72, Mpzl2, Ino80, Wdr81,
Gpr176, Kif11, Atp13a3, Txn2, Irf2bp2, Slc26a2, Bnip1, Zfp655, Amdhd2, E2f3, Hps3, Rab22a, Dync1li2, Fbxo30, Rara, Rabgef1, Cdv3, Tef, Lonp2, Cwc27, Rab3a, Tmem184c, Dtl, Mex3c, Farp2,
Dbf4, Dtx3l, Ipo13, Ubr4, Polr3e, Slc44a1, Ubac1, Tsfm, Rab24, Atp6v0a1, Mrpl1, Sf3b2, Cdk8, Def8, Atp5mc3, Sirt6, Cdc42ep4, Dhx29, Atosa, Ctnna3, Pigc, Cytip, Fkbp15, Cyb5d1, Pms2,
Stx7, Tmem106b, Zfp65, A930002H24Rik, Arhgdia, Ube2e1, Qdpr, Polr2a, Hic2, Pla2g4a, Mkrn2, Mapkapk3, Gnpda1, Paqr7, Cirbp, Sema4d, Eif3f, Lins1, Adamtsl2, Rpp38, Rapsn, Rgs14, Zfp747, Thumpd1, Litaf,
Enc1, Spcs2, Vgf, Cdk4, Pan3, Ufsp1, Treml4, Micu2, Pemt, Csgalnact2, Phf7, Dip2b, Pgs1, Hsf4, Nphp1, Hes2, Dhx40, Gm10715, Ntng2, Bicdl1, Plcl2, Ift38, Atxn7l2, Mars2, Rrp9,
Mrpl57, Slc15a3, Fads1, Eed, Pdxk, Ube2j2, Exosc8, Ttc12, Cln3, Nkap, Prkag2, Rell2, Ptges2, Smyd3, Vwa1, Rap2a, Lrrfip1, Rcc2, Shmt1, Lamtor5, Ankrd24, Gfod1, Dbndd2, Coxfa4l3, Ro60,
Psen2, Vps4a, Kdm4b, Map3k2, Ccm2, Zfp39, Ptpn23, P2ry2, Cdca5, Rps12, Ccar2, Ap5z1, Septin7, Ddit3, Uba6, U2af2, Cyp27a1, Zfp521, Foxo3, Paqr4, Hgfac, Gtpbp8, Tmem186, Nsun3, Alox5ap,
Lrrc51, Nlrp3, Cmip, Elp2, Hipk3, Nup214, Slc36a1, Crat, Zbtb14, Tceal9, Vcpkmt, Adamtsl3, Prkcq, Hnrnph3, Prickle4, Myo18a, Kazald1, Ndufa12, Tmem191, Ecsit, Syce2, Psmd9, Diaph1, Eif4b, Crbn,
Ndufv1, Rpn1, Cd164, Mpdu1, Brca2, Actr2, Unc13d, Hycc2, Nop2, Rexo2, Tesmin, Ap2a2, Spsb2, Atp5mc1, Nbeal2, Smyd4, Pacs1, Hars2, Cnih3, Tctn3, Ppp1cb, Slc25a46, Cenpw, Mettl1, Cap2,
Pnrc2, Lactb2, Ubald1, Pycard, Mtln, Gusb, Mad1l1, Trp53rka, Dcp1a, Fbxl18, Nek4, Sptlc1, P2rx4, Mettl23, Ifrd1, Lrrc58, Rsf1, Cox7a1, Cfap251, Pvr, Zfp473, Tpsg1, Arhgap30, Anxa11, Chchd1,
Naf1, Gtf2h5, Dct, Nmral1, Pacc1, Rps6, Mkks, Wdr38, Tex30, Btg3, Psmd13, Adsl, Nmb, Tfap4, Zfp398, Slc52a3, Nek11, Rasgef1a, Uqcrc1, Pum3, Accs, Zfp661, Enoph1, Hfe, Cerk,
Pofut1, Arf6, Sec23ip, Avil, Rab5a, Pik3r2, Tut1, Emc1, Tmem123, Afg3l1, Lrch1, Adrm1, Nr1d2, Lcmt1, Rbm25, Arrdc3, Eloa, Rsrc1, Ngfr, Tzmp1, Triobp, Elk1, Arl6ip1, Ece1, Icmt,
Cnppd1, Eif4g1, Eif1b, Ptpn22, Arhgap20, Madd, Zfpl1, Pitrm1, Chmp3, Cant1, Fpgs, Pprc1, Sh2b2, Hjurp, Gcc2, Uvrag, Tatdn3, Dr1, Zkscan8, Pde4d, Tle3, 1810062G17Rik, 2310033P09Rik, Dhcr7, Atxn2l,
Wdtc1, Pip5k1a, Dhodh, Lrif1, Fgf15, Arl6ip4, Cyp11a1, Bcl7c, Nup50, Ormdl1, Slc35a1, Acat1, Rlim, Rapgef6, Gpn3, Slc37a2, Lrrc8a, Atn1, Mgme1, Ppp1r37, Rbm26, Ddias, Cep104, Tmem143, Cntrob,
Sh3gl1, Tmem9b, Kat14, Slc35a5, Poldip3, Elmo2, Rnf146, Slc39a3, Bub1b, Atp1a1, Sptbn1, Dnajb9, Zfp580, Bax, Parp3, Gm10797, Cptp, Tmem209, Plagl2, Fam199x, Marchf7, Polr2d, Pola2, Zcwpw1, Kcne3,
Gm28778, Lmna, Vav1, Gmfb, Mrps16, Ptbp1, Vps33a, Capza1, Ahctf1, Rida, Pbld1, Armc8, Cdk5, Rpl12, Mlst8, Gtpbp3, Hnrnpa3, Slc61a1, Antkmt, Ptpro, Sema6b, Eif5, Sec11a, Huwe1, Mtmr10,
Fancd2, Sbno1, Mex3d, Prkar1b, Cmtm2b, Gipc1, Sharpin, Cd37, Usp14, Faf1, Edrf1, Col15a1, Msmo1, Sec13, Dock10, Rps19, Mllt1, Sh3bp2, Aaas, Bptf, Egln2, Cfl2, Mlx, Cisd2, Dpp7,
Pigq, Rpl30, Ccdc12, Vps8, Gng5, Stx4a, Selplg, Tigd2, Wdr43, Top1mt, Ssu72, Arl14ep, Pde8a, Fbxo34, Cep95, Zswim6, Nrip3, Polr1g, Rpusd4, Slc66a3, Zfp444, Lmbrd1, Ca9, Cers6, Ift54,
Rbak, Lap3, Btbd8, Prpf19, Mc1r, Cln5, Rufy3, Otud3, Nit1, Syngr1, Pts, Nudt19, Rabggta, Depdc1b, Gtpbp2, Cpsf4, Mtmr6, Selenoi, Depdc7, Spns2, Bcl7a, Laptm5, Lpgat1, Snrpb2, Ctu1,
Mcfd2, Tmem79, Proser1, Slc12a2, Sec24c, Cenpo, Nexn, Hus1, Cfap20, Pcnx4, Pkig, Large2, Lima1, Bub1, Sec61a1, Scrib, Galnt1, Snapc4, Fam50a, Slc9d1, Prnp, Lamtor2, Telo2, Scaf4, Edf1,
Hic1, Tmed10, Cdk11b, Acvr1c, Trappc8, Elf4, Stard6, Dctn4, Shoc2, Plekha1, Stra6l, Itgb5, Bbs1, Exoc1, Paxx, Fnip1, Phb1, Stub1, Erp29, Cdc16, Pias4, Tdp2, Zwint, Snx2, Plcb2,
Pcid2, Lpxn, Usp38, Gnai2, Hpn, Ptpn1, Nae1, Tusc1, Insig1, Trim35, Fam91a1, Stim1, Azin1, Neurl3, Prn, Snrpd1, Matr3, Eif3d, Ranbp2, Galk2, Clk3, Klhl8, Ddx41, Nab2, Top1,
Ndufaf7, Carf, Zfp438, Clec4a2, Bcl2l12, Fdxr, Dpy30, Oxr1, Rtca, Gm11168, Cyren, Mob1b, Klhl35, Prdx5, Lrp12, Ormdl3, Slc37a4, Poli, Rptor, Tmem126b, Grpel2, Cdip1, Mms19, Wdhd1, Rad50,
Patl1, Myo1c, Capn15, Dnmt3a, Ube3a, Dnai3, Dglucy, Vps51, Pgap2, Hexd, Ecm1, Ikzf4, Zfp668, Elp1, Rpgrip1l, Eef1g, Phf20l1, Pot1a, Pam16, Adora3, Tbrg4, Hmg20a, Usp31, Sh3tc1, Scyl1,
Adss2, Srcap, Taf4b, Srsf6, Cox16, Ptrhd1, Stk10, Gpr108, Commd3, Rab31, Lamtor3, Ttc13, Lrrc8b, Rnf220, Zbtb44, Hddc3, Glra1, Fcgr1, Lrrc66, Cluh, Ube2d3, Spns3, Tcea1, Dscc1, Entr1,
Usp5, Ece2, Gaa, Lcorl, Prrg2, Cfap54, Atp6v1a, Supt5, Pomt1, Gstt2, Got1, Ap2b1, Cops7b, Cep128, Prkcb, Lnx2, Ldha, Romo1, Sack1g, Sav1, Tcte2, Ppp5c, Ran, Ppat, Wls,
Epb41l2, Acap2, Nr4a3, Anln, Traf4, Utp4, Ap1s2, Otud4, Yipf6, Sdc1, Eif2b4, Wdr6, U2surp, Clpp, Gstm5, Cpped1, Mydgf, Ckap5, Ap5s1, Map4, Garre1, Parp6, Glipr1, Cd33, Nckap1,
Plekhf2, Pcmt1, Afg1l, Xrcc4, Ipmk, Fus, Dpep2, Coq9, Wdr83, Utp15, Gm5444, Smndc1, Zfp106, Itk, Gnl3, Inpp5d, Las1l, Nsmce2, Saysd1, Kpna1, Rnf139, Taf1c, Mcm10, Emc7, Zmym6,
Ppm1m, Mtbp, Ccng2, Bri3, Gfpt1, Eif3b, Ache, Cry1, Ssrp1, Trub2, Nosip, Exosc5, Cdk5rap2, Ppm1l, Focad, Cbx6, Kbtbd3, Atf7, Fbxo36, Hs6st2, Snapc3, Orc5, Acot7, Prkab2, Htra2,
Capn10, Magohb, Repin1, Cst7, Dcun1d1, Kbtbd2, Tmem60, Adi1, Cdc5l, Tlr6, Mapk1, Nup58, Yae1d1, Washc5, Arl8a, Fam107b, Abhd10, Morc2a, Gm10392, Pik3r1, A930033H14Rik, Fads2, Odad1, Npcd, Acbd3,
Lamp1, Utp20, Rer1, Hk1, Sipa1l1, Smcr8, Pigz, Sco2, Hnrnpk, Aga, Timm8b, Slc22a5, Csf1r, Tent4b, Fbxw8, Dnajc24, Dtymk, Relt, Slc9a1, Ccnc, Nudt16, Mterf4, Pierce2, Pced1a, Fcer1g,
Mef2a, Fen1, Ipo4, Als2, Pigw, Mrpl34, Eif2b5, Ccdc88b, Faah, Ccdc186, Alox5, Kidins220, Chtf8, Orai2, Zfp455, Gtpbp4, Mtdh, 1700064H15Rik, Aqp9, Slc39a13, Rrp7a, Pcsk4, Dlg1, Cog6, Nsun2,
Canx, Dhx38, Ap4m1, Cers2, Slc35e2, Ubr2, Bloc1s1, Vps35l, Crebzf, B3galt6, Dixdc1, Gm10941, Snx17, Tfb2m, Mrnip, Braf, Trpm8, D5Ertd579e, Cdkn1a, Vps36, Gstm1, Utp3, Plxnc1, Tmem25, Ptpn21,
Rc3h2, Lmnb1, Sptan1, Cltc, Tbkbp1, Pdss1, Zscan2, Ampd3, Otud1, Cobll1, Arhgap22, Kat6b, Wdr17, Diras2, Slc16a6, Copb2, Fbxl3, Stk24, Chmp2b, Lbr, Slc25a39, Hps4, Ccpg1, Dnajb11, Spty2d1,
Rab33b, Spin1, Ankrd50, Lsm10, Mospd2, Aatf, Coq4, Rps2, Cfap52, Iqch, Ino80d, Ube2b, Pdlim2, D16Ertd472e, Atad2b, Gorasp1, Synj1, Ccnyl1, Jmjd6, Cercam, 4930519P11Rik, Tbcd, Cdc20, Sec62, Trdmt1,
Scarb2, Mul1, Rpl35a, Thumpd3, Dpm2, Usp48, Zdhhc5, Csde1, Tnfsf12, Ehd1, Tcof1, Picalm, Urgcp, Ggnbp2, Dusp6, Klf11, Spry4, Scand1, Isy1, Ears2, Pcnt, Man2c1, Zfand2a, Ubxn2b, Usp1,
Cuta, Vmac, Aldh7a1, Sla, Mrps18c, Rad54l2, Rgs19, Emc10, Cd300a, Kif3b, Slc4a1ap, Pkd1, Pepd, Tram1, Dnajc11, Calm3, Prkch, Lrrc1, Tet3, Rhoq, Ptp4a1, Ppig, Atp7a, Aste1, Il12rb2,
Uap1l1, Ciart, Snrpa, Misp3, Cnot4, Churc1, Asxl2, Bloc1s6, Nrros, Psma4, Nanp, Clhc1, Derpc, Gata2, Sf3a3, Appl2, Spred1, Best1, Ascc3, Rab5b, Bsg, Ccno, Hgf, Stxbp2, Dimt1,
Klhdc10, Kctd5, Ube3c, Maco1, Elf1, St7, Sltm, Atp6ap1, Irag2, Creg1, Nemp1, Mfsd1, Dcakd, Snx15, Pphln1, Tmigd3, Plbd2, Angel1, Dock1, Ccdc102a, Asph, Med13, Cracr2a, Pdlim1, Gm21981,
Slc38a7, Hdlbp, Dcph1, Tbx2, Cep350, Rock2, Eef1akmt2, Arih2, Zxdc, Pmpca, Eif2s1, Inpp5e, Eif3j1, Spryd4, Pyurf, Ubap2l, Hook3, Kdsr, Caprin1, Ndst2, Ccnl1, Zc3h7a, Kif5c, Srp9, Emc3,
Mrps2, Ppp2r5a, Fbxl9, Eif2b3, Gamt, Jmjd1c, M6pr, Zfp248, Adamts17, Pafah2, Polrmt, Rasa1, Zfp94, Gid8, Pfdn2, Ccdc85b, Gfm1, Rnpc3, Eny2, Anapc11, Psd4, Ttc4, Uqcc5, Itgb3bp, Atp6v1h,
Alkbh3, Golga3, Kctd9, Xpo6, Ubqln4, Fnip2, Dmap1, Mfge8, Polr2g, Lyrm7, Cops7a, Adck1, 2310057M21Rik, Unc13a, Folr1, Tspyl1, Ube2q1, Yif1b, Serpinb12, Sucla2, Dph6, Pkn2, Top3b, Tuba4a, Cmss1,
Kifc5b, Lonrf1, Gm9958, Tle2, Actn4, Gm43720, Ca12, Crocc, Ginm1, Enpp5, Tanc2, U2af1, Pex13, Dync2h1, Ftl1, Rmi1, Prokr1, Socs5, Pmm2, Prdx6, Ctla2b, Nprl3, Imp4, Ahrr, Cdca2,
Oxsr1, Actl6a, Fbxo33, Pfkfb3, Ccdc9, Uso1, 6430550D23Rik, Ypel5, Sephs2, Csrp2, Gne, Tars2, Ddx42, Hlf, Rab18, Rasgrp4, Rcor1, Naglu, Mettl9, Dnase2b, Steap3, Shld2, Rgs1, Hps5, Bcl7b,
Rps21, Nat9, Ube2i, Pcm1, Wrnip1, Vav2, Atp7b, Lig1, Zbtb11, Irak2, Hcls1, Atf1, Ttc16, Zfp367, Mrpl30, Chchd4, Ddb1, Cul5, Tmf1, Mmd, Ift74, Ccdc40, Prcp, Rassf5, Ube2f,
Prdm4, Zfp292, Nampt, Ap2a1, Spout1, Trpm7, Gm5447, Ppfibp2, Ddc, Gdf9, Slc5a6, N4bp2l2, Mthfd1l, Iqcg, Lsm8, Ptcd1, Zfp709, Golga7, Scd4, Eef1a1, Rab4b, Smdt1, Cenpa, Slmap, Kat6a,
Top3a, Blmh, Mknk2, Samhd1, Frmd4b, Qtgal, Pds5a, H13, Med28, Tmem101, Hsdl1, Rpa1, Fcrl2, Psmd5, Gpam, Wdr62, Zkscan17, Pds5b, Med27, Ubac2, Dnajc8, Idh1, Cpeb2, Srrm3, Nln,
Arhgap12, Serf2, Sik2, Agap3, Tbc1d5, Hexb, Dlgap4, Hsf2, Trap1, Mtrex, Eya2, Btf3l4, Orai3, Chsy1, Tmem68, Avpi1, Tcp1, Ston2, Spns1, Glrx5, Nemp2, Fhad1, Bola2, Kat7, Vpreb1a,
Nmnat3, Sapcd2, Pikfyve, Gars1, Lilrb4a, Sergef, Il3ra, Trpm1, Tyrp1, Parvg, B9d1, Smurf2, Slc17a5, Tyw5, Scaf1, Tle6, Zfp408, Ier5, Gpr137, Guf1, Nudt17, Irgq, Slc37a3, Bank1, Irs3,
Sspo, Prep, Met, Pet117, Fcho2, Sirt3, Zfp384, Rars2, Mrpl13, Mri1, Commd2, Mrpl12, Mbd5, Cisd3, Slc25a22, Cstf2t, Mbtd1, Galnt11, Wdr36, Dusp3, Tefm, Wdfy4, Acat2, Rpf2, Trmt1,
Clptm1l, Acbd4, Mrpl42, Fra10ac1, Eva1c, Zfp143, Ndufs7, Prcc, Mrpl52, Dnajc5, Odad3, Ncbp2as2, Ube3d, Map2k5, Cpsf1, Chaf1a, Zc3hc1, Gpr183, Gm10642, Ogdhl, Cyp51, Ddx19a, 4930558K02Rik, Cul4b, Ctse,
Rhot2, Clec4a3, Bcs1l, Slc35b3, Evi2a, Zfp62, Cep83, Hs6st1, Etf1, Relch, Cdipt, Cdkn1b, Rab8a, Hilpda, Pard6a, Cd244a, Yju2, Gm6569, Ywhab, Psmf1, Pygb, Adprs, Mrps17, Fdft1, Usp28,
Commd6, Paxbp1, Ppip5k1, Ccl3, Slc30a1, Clns1a, Gramd4, Bckdk, Socs2, Dctn5, Eif1, Ppie, Pold3, Gfus, Snrnp200, Ube2t, Atp5f1a, 2700049A03Rik, Mpz, Ncdn, Gpr143, Zfp81, Vps26a, Tbc1d15, Apbb1ip,
Zdhhc3, Spmip7, Morn1, Dym, Suz12, Psma1, P2ry1, Fmn1, Champ1, Fndc3a, Wdr26, Agpat5, Chrac1, Acsf3, Cdk5rap1, Cenpu, Rabgap1, Pwwp2b, Niban2, Pecam1, Abi1, Supt7l, Tspan4, Gm14548, Polr2e,
Brf2, Rnf2, Tmem167b, Mgat1, Adgrg3, Syngap1, Ap1m1, Adra1a
